retinal artery occlusion
Rattus norvegicus, Rat Genome Database disease ontology annotations

Sudden ISCHEMIA in the RETINA due to blocked blood flow through the CENTRAL RETINAL ARTERY or its branches leading to sudden complete or partial loss of vision, respectively, in the eye.

Identifier: DOID:8483
Synonyms: Retinal Artery Occlusions
Parent terms: is a retinal vascular occlusion; is a Arterial Occlusive Diseases
Child terms with annotated genes: central retinal artery occlusion (1)
Evidence codes: ISO sequence orthology

Genes annotated directly (3):
- Tnf (tumor necrosis factor): ISO PMID:19421412
- Il6 (interleukin 6): ISO PMID:19421412 | susceptibility, ISO PMID:15604420
- Il10 (interleukin 10): susceptibility, ISO PMID:17438520

Shown not to apply (1):
- F5 (coagulation factor V): no association, ISO PMID:12928685

Further genes annotated to more specific terms (1):
- Col4a4 (collagen type IV alpha 4 chain)
